Gene set: PMC10060982-Table1.DOCX-0-ERBB3 ERBB3
Species: Homo sapiens
Database: Enrichr library Rummagene kinases
Study: PMC10060982
Set type: gene sets mined from supplementary tables of open-access papers
Resource: https://rummagene.com/

Genes (41):
ETV1, FOXO3, ESR1, EZH2, FGFR2, FLT4, ERCC3, FANCM, FGF19, ERRFI1, FGF4, FOXA2, FH, FLT1, ERCC2, ERBB4, FGF6, FGF23, FOXL2, FGFR1, FGF14, FOXP1, FANCG, FGFR3, FRK,
ERG, FLCN, FGFR4, FANCL, FOXA1, FGF12, FLT3, ERCC5, FGF10, FANCC, FAS, FANCA, FBXW7, FGF3, ERCC4, FUBP1
